GO term: ATP hydrolysis activity
Species: Xenopus tropicalis
Database: Gene Ontology annotations
Description: Catalysis of the reaction: ATP + H2O = ADP + H+ phosphate. ATP hydrolysis is used in some reactions as an energy source, for example to catalyze a reaction or drive transport against a concentration gradient.
Identifier: GO:0016887
Synonyms: adenosine 5'-triphosphatase activity; adenosine triphosphatase activity; adenosinetriphosphatase activity; ATP hydrolase activity; ATP phosphohydrolase activity
Parent terms: is a ribonucleoside triphosphate phosphatase activity; part of ATP-dependent activity
Aspect: molecular function
Evidence codes: IBA biological aspect of ancestor; IEA electronic annotation; ISS sequence or structural similarity

Genes annotated directly (4):
- abcb6 (ATP binding cassette subfamily B member 6 (LAN blood group)): enables, IEA; ISS
- fignl1 (fidgetin-like 1): enables, IEA; ISS; IBA
- rhot2 (ras homolog family member T2): enables, ISS; IEA
- vcp (valosin containing protein): enables, IEA; ISS; IBA

Genes annotated directly: enables, IEA (170):
atp13a5l.3, abcg1, cct6a, atp13a3, LOC100485969, yme1l1, atp2c2, atp13a4, atp8a2, abcc12, LOC116408208, hsph1, tor2a, vwa8, psmc6, smc5, lonp1, LOC116406716, eif4a3, atp4a, atp8a1, hspa4, abca9, abcc2, cdc6,
abcd3, trip13, tor1a, atp11a, rnf213, drc11, LOC100493583, atp9a, wrnip1, abca8, abcb7, abcb8, LOC116406449, chd8, rad54l2, bcs1l, morc3.2, abcc1, abcc3, atp9b, smarcad1, atp13a1, abca1, abcd2, cct5,
cct3, morc3.3, orc1, tcp1, ola1, atad3a, atp8b1, abcc8, atp2b2, atp11b, atp1a1, atp7a, abcg5, atp2a1, afg3l1, atp2a3, shoc1, atp2b4, atp11c, atp2a2, atp10b, spg7, tap1, morc3.4, abcd1,
abcg8, tor4a, get3, abcb10, nav2, abcf1, afg3l2, abcb1l.2, abcb11, smc4, atp1a2, atp13al, ak6, psmc1, abcb9, chtf18, abcb5, cct2, abcc4, abca12, LOC116407817, abcc5, atp2b3, atp7b, fignl2,
abcg4, cftr, psmc2, tap2, LOC100489685, carns1, abcf3, abce1, abca2, rfc5, abcc6, abca4, tor1b, abcf2, cct7, atp13a5l, nav3, smarcal1, morc3, atp13a2, abcb1 (provisional), hspa14, abca5, btaf1, cct8,
atp8b4, mcm8, abcg2, atp6v1al, abca10, lonp2, atad1, smc1b, tor3a, atp6v1a, smc1a, psmc5, hsp90aa1.2, atp8b3, ddx1, abca3, smc3, atp10a, atp10d, zmcm3, abcd4, rfc4, atp13a5, atp13a5l.2, ddx6,
LOC100494846, atp2c1, hyou1, atp12al, rfc1, LOC116408216, cct4, abcc9, mcm6, rfc2, abcc10, atad5, atp2b1, smc2, abcb11.2, XB994119, atp1a3, rad50, psmc3, psmc4

Genes annotated directly: enables, IEA; IBA (36):
nsf, trap1, hspa5, clpb, katna1, nvl, afg2a, hspa1l, clpx, katnal2, hspa1b, hsp90aa1, pex6, hsp70, afg1l, mlh1, pms2, hspa9, mlh3, spast, vps4a, hspa2, pms1, vps4b, afg2b,
hsp90b1, hspa8, katnal1, atad2, hspa13, pex1, atad2b, mdn1, hsp90ab1, fign, hspa1a

Genes annotated directly: contributes to, ISS | enables, IEA (5):
- mcm5 (minichromosome maintenance complex component 5)
- mcm6.2 (minichromosome maintenance complex component 6 gene 2)
- mcm7 (minichromosome maintenance complex component 7)
- mcm2 (minichromosome maintenance complex component 2)
- mcm4 (minichromosome maintenance complex component 4)

Genes annotated directly: enables, IBA (30):
c7h10orf88 chd1 chd2 chd3 chd4 chd5 chd6 chd7 chd9 dhx9 gcg.2 ino80 kif13a kif13b kif20a kif22 kif23 kif28 kif6 kif9 LOC100490836 LOC100497128 LOC108648793 LOC108648901 LOC116407755
LOC116407776 myo9b smarca1 smarca5 XB5953084
